GO term: cilium movement involved in cell motility
Species: Xenopus laevis
Database: Gene Ontology annotations
Description: Movement of cilia mediated by motor proteins that contributes to the movement of a cell.
Identifier: GO:0060294
Parent terms: is a cilium movement; part of cilium-dependent cell motility
Child terms with annotated genes: flagellated sperm motility (10)
Aspect: biological process
Evidence codes: IEA electronic annotation

Genes annotated directly: acts upstream of or within, IEA (10):
- tekt1.L (tektin 1 L homeolog)
- tekt2.S (tektin 2 S homeolog)
- rsph6a.L (radial spoke head 6 homolog A L homeolog)
- tekt3.S (tektin 3 S homeolog)
- tekt1.S (tektin 1 S homeolog)
- rsph9.L (radial spoke head 9 homolog L homeolog)
- cfap46.L (cilia and flagella associated protein 46 L homeolog)
- tekt2.L (tektin 2 L homeolog)
- tekt3.L (tektin 3 L homeolog)
- tekt4.S (tektin 4 S homeolog)

Further genes annotated to more specific terms (10):
cep78.L, cfap107.L, cfap44.L, cfap68.L, dnaaf11.L, dnah1.L, dnah12.L, dnali1.S, ints13.S, yif1b.L
